Organism: Homo sapiens
Source: miEAA, miRWalk GO mature

microRNAs (32):
- hsa-let-7b-5p
- hsa-let-7e-5p
- hsa-miR-1-3p
- hsa-miR-100-5p
- hsa-miR-10b-5p
- hsa-miR-122-5p
- hsa-miR-1229-3p
- hsa-miR-124-3p
- hsa-miR-15b-5p
- hsa-miR-183-5p
- hsa-miR-18a-5p
- hsa-miR-193b-3p
- hsa-miR-19b-3p
- hsa-miR-203a-3p
- hsa-miR-20a-3p
- hsa-miR-21-5p
- hsa-miR-22-3p
- hsa-miR-221-3p
- hsa-miR-224-5p
- hsa-miR-26b-5p
- hsa-miR-302b-3p
- hsa-mir-31
- hsa-miR-31-5p
- hsa-miR-320a-3p
- hsa-miR-335-5p
- hsa-miR-33a-5p
- hsa-miR-34a-5p
- hsa-miR-370-3p
- hsa-miR-615-3p
- hsa-miR-769-3p
- hsa-miR-92a-3p
- hsa-miR-98-5p

microRNA set: GO0048745 smooth muscle tissue development
